Organism: Mus musculus
Source: Gene Ontology annotations
Aspect: biological process
Evidence codes: IEA electronic annotation; ISO sequence orthology

Genes annotated directly (2):
- Lypla1 (lysophospholipase 1): involved in, IEA; ISO
- Hdac6 (histone deacetylase 6): involved in, IEA; ISO

GO term: negative regulation of aggrephagy
Any process that stops, prevents or reduces the frequency, rate or extent of aggrephagy.
Identifier: GO:1905336
Synonyms: down regulation of aggrephagy; down-regulation of aggrephagy; downregulation of aggrephagy
Parent terms: is a negative regulation of macroautophagy; is a regulation of aggrephagy
Regulates: negatively regulates aggrephagy
